# copper ion transport

Organism: Homo sapiens
Source: Harmonizome dataset GO Biological Process Annotations 2023
Set type: biological process
Association: gene-biological process associations from curated gene annotations
Measurement: association by literature curation

The directed movement of copper (Cu) ions into, out of or within a cell, or between cells, by means of some agent such as a transporter or pore. (Gene Ontology, GO_0006825)

Genes (11):
CUTC ATOX1 STEAP4 ATP7A COX17 SLC31A1 ATP7B SLC11A2 SLC31A2 STEAP2 STEAP3

Link: http://amigo.geneontology.org/amigo/term/GO_0006825
